ZNF492 (zinc finger protein 492)
Homo sapiens, ChEA3 tissue library, osteoblast

Content: genes co-expressed with the factor in samples of this tissue

Co-expressed genes (300):
CAMK4, HROB, C5orf34, GMNN, TEX30, LRR1, LIN9, THAP10, RFC4, ZNF695, CCDC138, CENPN, DSN1, PPCDC, SGO1, GINS2, YEATS4, SLF1, LRRC74BNL, SKA3, TIPIN, PPIH, DPCD, VRK1, SUMO2,
SFR1, NSL1, PRELID3B, SUV39H2, CENPQ, GPR19, PRIM1, NUP35, UBE2T, RPA3, DERA, MRPL39, GINS3, BOLA2, HAUS1, RPL26L1, CHAC2, HELLS, RAD54B, RAD51AP1, PSMB1, RP3-461F17.3, TMEM54, SAAL1, FAM216A,
DMC1, CKS1B, EIF3K, RPP30, RANBP1, SNRNP25, TOMM22, HAT1, CENPM, ESCO2, EMG1, NPM3, GPN3, DTYMK, DTD1, PAFAH1B3, RIBC2, GGH, UXT, OIP5, CYC1, SF3B5, CGAS, EBP, SLC25A11,
CACYBP, CHCHD4, NUP37, CFAP20, MTFP1, RUMY2, POP4, PXMP2, HPRT1, BCL2A1, CKS2, MAD2L1, RFC2, NHP2, FRG1, C11orf98, BUB3, MRPL1, TOMM6, S100A2, PCNA, TMEM14B, MIS18A, EPCAM, EXOSC8,
FEN1, HDDC3, SDHB, POP7, ABHD11, POLR3K, CENPS, MRPS18A, RHEBL1, MND1, PSPHP1, COA3, NDUFB9, CKLF, SPA17, APOO, XTBD1, RBMX2, MAIP1, CENPK, POLE4, NDUFV2, MRPL18, TRNAU1AP, VMA12,
GTF3A, NDUFB7, RFC3, NT5M, COQ3, CHCHD3, MRPL11, ATP5PD, NDUFS3, TBCA, RPL39L, PRPS2, MRPL35, ADK, RNASEH2A, THAP7, PHF5A, RP11-345J4.5, MRPL28, RGS10, STOML2, TMED1, TMEM141, GPR87, ATP5PO,
ZNHIT3, KHK, MRPS11, CH17-13I23.3, RUMY3, MRPL30, C1QBP, RXRG, BID, TADA2A, MNS1, TOMM5, RAD51, MRPL27, CMC1, CIAO2B, MRPL54, LSM6, MRPL52, RBBP8, FIRRM, DEFT1P, MRPL17, COA4, B9D2,
TIMM10, MRPL14, RPS2P32, SUCLG2, PBK, POLE2, GADD45GIP1, MRPL12, ECI2, MRPS15, KRT78, MRPL46, GON7, MED6, DEPDC7, PTTG1, COA1, H2AZ1, SNRPD2, FAU, POLR1H, CCL3, TMEM256, MEA1, PI3,
TMEM107, SPATA33, ECSCR, SPC25, MED18, RPP21, EXOSC3, RNF181, PCLAF, PARPBP, SARNP, POLR2G, POLR2F, POLR2I, TIMM17B, CENPH, PSMB3, RPS21, RPL32, MIXL1, TMEM223, PSMG2, MIX23, COMMD4, MRPL23,
GLRX3, NUTF2, FUNDC2, MLF1, MRPS22, MRPL22, CENPW, ENHO, ERH, MRPS12, ZNF593, SURF2, RAN, RPS18, NTMT1, RBX1, NDUFA13, CAMK2N2, SNRPC, TTC9C, DNAJC9, LSM2, EMC3-AS1, ATP5MC3, PSMA2,
THG1L, MAD2L2, UQCRFS1, NUDT8, TRMT10C, LIPE, HSPA14, SNRPG, MRPS16, ELP5, PECR, MRPL40, CTSV, STRA13, MRPL21, MED31, GEMIN7, NME1, MAGOHB, BOLA2B, KLF17, FANCB, ANKRD39, DYNC2I2, IFT22,
MRPL47, RP11-195F19.5, SNRPD3, ZMAT5, UMPS, CATSPERD, PQBP1, TFAM, HMSD, MRPS23, SLC25A10, PLGRKT, KHDC1, HPF1, ITGB3BP, TREM2, ZNRD2, SERPINB4, PRADC1, CHCHD2, ANAPC11, ZNF511, UFD1, SPATA24, OLA1
